Organism: Pseudomonas aeruginosa PAO1
Source: Gene Ontology annotations
Aspect: biological process
Evidence codes: IBA biological aspect of ancestor

Genes annotated directly (1):
- atuH (long-chain-acyl-CoA synthetase): involved in, IBA

GO term: long-chain fatty acid import into cell
The directed movement of a long-chain fatty acid from outside of a cell into a cell. This may occur via transport across the plasma membrane or via endocytosis. A long-chain fatty acid has an aliphatic tail containing 13 to 22 carbons.
Identifier: GO:0044539
Synonyms: long-chain fatty acid uptake
Parent terms: is a long-chain fatty acid transport; is a import into cell; is a lipid import into cell
